Muscle - Skeletal Male 40-49
Homo sapiens, Enrichr library GTEx Tissues V8 2023

Set type: genes expressed above or below average in a tissue or tissue sample
Resource: https://gtexportal.org/home/

Up-regulated or higher (100):
ADPRHL1, ADSL, ALDOA, ANKRD23, ANKRD39, ART1, ASB12, ASB2, ASB8, BEST3, BIN1, BTBD1, C19orf47, CACNA1S, CACNB1, CACNG1, CACNG6, CAND2, CHRNB1, CHRND, CKM, CMYA5, COQ8A, CYB5R1, DCAF6,
DUSP13B, EEF1A2, ENO3, EYA4, FEM1A, FHL3, FXR1, GMPR, IP6K3, JPH1, JSRP1, KCNA7, KCNJ11, KLHL40, KLHL41, LBX1, MACROD1, MAFA, MAPK12, MRLN, MYBPC1, MYBPC2, MYO18A, MYO18B, MYOZ1,
MYPN, NEB, NFE2L1, NRAP, OBSCN, OPTN, OSBPL11, P2RX6, PDE4DIP, PDLIM3, PFKM, PGM1, PGPEP1L, PHKA1, PHKG1, PHTF2, POPDC3, PPP1R27, PRKAG3, PRKCQ, PROB1, PYGM, RAD23A, RAPSN, RNF123,
RPUSD4, RTN2, RYR1, SCN4A, SMTNL2, SPTB, STAC3, SYPL2, TEAD4, TMEM233, TMEM38A, TMOD4, TNNC2, TNNI2, TNNT1, TNNT3, TRDN, TRIM54, TRIM72, TTN, UBR3, UCP3, USP13, UTP11, YBX3
